microRNA set: ZNF527
Species: Homo sapiens
Database: miEAA, miRTarBase mature

microRNAs (20):
hsa-miR-138-1-3p, hsa-miR-1827, hsa-miR-1910-3p, hsa-miR-2467-3p, hsa-miR-3612, hsa-miR-3618, hsa-miR-3671, hsa-miR-4695-5p, hsa-miR-4722-5p, hsa-miR-607, hsa-miR-610, hsa-miR-650, hsa-miR-6511a-5p, hsa-miR-665, hsa-miR-6808-5p, hsa-miR-6840-3p, hsa-miR-6893-5p, hsa-miR-6894-5p, hsa-miR-934, hsa-miR-940
